protein complex involved in cell adhesion
Homo sapiens, Harmonizome dataset GO Cellular Component Annotations 2015

Any protein complex that is capable of carrying out some part of the process of cell-cell adhesion. (Gene Ontology, GO_0098636)

Link: http://amigo.geneontology.org/amigo/term/GO:0098636
Set type: cellular component

Genes (30):
ITGA1, ITGA10, ITGA11, ITGA2, ITGA2B, ITGA3, ITGA4, ITGA5, ITGA6, ITGA7, ITGA8, ITGA9, ITGAD, ITGAE, ITGAL, ITGAM, ITGAV, ITGAX, ITGB1, ITGB2, ITGB3, ITGB4, ITGB5, ITGB6, ITGB7,
ITGB8, LYN, MYH9, NPNT, TSPAN32
